Phenotype: Parkinsonism
Organism: Homo sapiens
Source: Human Phenotype Ontology gene annotations
Characteristic neurologic anomaly resulting from degeneration of dopamine-generating cells in the substantia nigra, a region of the midbrain, characterized clinically by shaking, rigidity, slowness of movement and difficulty with walking and gait.
Identifier: HP:0001300
Parent terms: is a Abnormality of extrapyramidal motor function
Child terms with annotated genes: Parkinsonism with favorable response to dopaminergic medication (32)

Genes with this phenotype in their diseases (141):
- EIF2AK2 (eukaryotic translation initiation factor 2 alpha kinase 2): leukoencephalopathy, developmental delay, and episodic neurologic regression syndrome (OMIM:618877, 4/9)
- VCP (valosin containing protein): Frontotemporal dementia with motor neuron disease (ORPHA:275872, frequent); Adult-onset distal myopathy due to VCP mutation (ORPHA:329478, occasional); Progressive non-fluent aphasia (ORPHA:100070, occasional)
- COASY (Coenzyme A synthase): COASY protein-associated neurodegeneration (ORPHA:397725, very frequent)
- MPV17 (mitochondrial inner membrane protein MPV17): mitochondrial DNA depletion syndrome 6 (hepatocerebral type) (OMIM:256810, 1/1)
- PTRHD1 (peptidyl-tRNA hydrolase domain containing 1): neurodevelopmental disorder with early-onset parkinsonism and behavioral abnormalities (OMIM:620747, 6/6)
- GABRA1 (gamma-aminobutyric acid type A receptor subunit alpha1): Dravet syndrome (ORPHA:33069, frequent)
- SCN2A (sodium voltage-gated channel alpha subunit 2): Dravet syndrome (ORPHA:33069, frequent)
- TMEM240 (transmembrane protein 240): spinocerebellar ataxia type 21 (OMIM:607454)
- ATXN2 (ataxin 2): spinocerebellar ataxia type 2 (OMIM:183090); Spinocerebellar ataxia type 2 (ORPHA:98756, occasional); late-onset Parkinson disease (OMIM:168600)
- SEC24C (SEC24 homolog C, COPII component): 22q11.2 deletion syndrome (ORPHA:567, occasional)
- LRRK2 (leucine rich repeat kinase 2): Hereditary late-onset Parkinson disease (ORPHA:411602, obligate); autosomal dominant Parkinson disease 8 (OMIM:607060)
- TBK1 (TANK binding kinase 1): Frontotemporal dementia with motor neuron disease (ORPHA:275872, frequent)
- PDGFRB (platelet derived growth factor receptor beta): basal ganglia calcification, idiopathic, 4 (OMIM:615007, 1/13); basal ganglia calcification, idiopathic, 1 (OMIM:213600, 1/8)
- CYP27A1 (cytochrome P450 family 27 subfamily A member 1): Cerebrotendinous xanthomatosis (ORPHA:909, occasional)
- UBTF (upstream binding transcription factor): childhood-onset motor and cognitive regression syndrome with extrapyramidal movement disorder (OMIM:617672, 1/7)
- C19orf12 (chromosome 19 open reading frame 12): neurodegeneration with brain iron accumulation 4 (OMIM:614298, 13/18)
- DNAJC5 (DnaJ heat shock protein family (Hsp40) member C5): ceroid lipofuscinosis, neuronal, 4 (Kufs type) (OMIM:162350)
- SLC18A2 (solute carrier family 18 member A2): Brain dopamine-serotonin vesicular transport disease (ORPHA:352649, very frequent); brain dopamine-serotonin vesicular transport disease (OMIM:618049, 1/1)
- PTS (6-pyruvoyltetrahydropterin synthase): BH4-deficient hyperphenylalaninemia A (OMIM:261640)
- KCNN2 (potassium calcium-activated channel subfamily N member 2): neurodevelopmental disorder with or without variable movement or behavioral abnormalities (OMIM:619725, 1/10)
- CBS (cystathionine beta-synthase): Homocystinuria due to cystathionine beta-synthase deficiency (ORPHA:394, occasional)
- KIF5A (kinesin family member 5A): Autosomal dominant spastic paraplegia type 10 (ORPHA:100991, very rare); hereditary spastic paraplegia 10 (OMIM:604187, occasional)
- MECP2 (methyl-CpG binding protein 2): X-linked intellectual disability-psychosis-macroorchidism syndrome (OMIM:300055); X-linked intellectual disability-psychosis-macroorchidism syndrome (ORPHA:3077, occasional)
- COMT (catechol-O-methyltransferase): 22q11.2 deletion syndrome (ORPHA:567, occasional)
- SIGMAR1 (sigma receptor chaperone 1): Juvenile amyotrophic lateral sclerosis (ORPHA:300605, occasional)
- SCN1B (sodium voltage-gated channel beta subunit 1): Dravet syndrome (ORPHA:33069, frequent)
- DNAJC13 (DnaJ heat shock protein family (Hsp40) member C13): Hereditary late-onset Parkinson disease (ORPHA:411602, obligate)
- WDR45 (WD repeat domain 45): Beta-propeller protein-associated neurodegeneration (ORPHA:329284, frequent); neurodegeneration with brain iron accumulation 5 (OMIM:300894)
- TBP (TATA-box binding protein): spinocerebellar ataxia type 17 (OMIM:607136); Spinocerebellar ataxia type 17 (ORPHA:98759, frequent); late-onset Parkinson disease (OMIM:168600)
- CSF1R (colony stimulating factor 1 receptor): leukoencephalopathy, diffuse hereditary, with spheroids 1 (OMIM:221820, 3/3)
- FUS (FUS DNA/RNA binding protein): Frontotemporal dementia with motor neuron disease (ORPHA:275872, frequent); Juvenile amyotrophic lateral sclerosis (ORPHA:300605, occasional)
- UBQLN2 (ubiquilin 2): Juvenile amyotrophic lateral sclerosis (ORPHA:300605, occasional)
- PLAU (plasminogen activator, urokinase): Alzheimer disease type 1 (OMIM:104300)
- MAPT (microtubule associated protein tau): supranuclear palsy, progressive, 1 (OMIM:601104); Classic progressive supranuclear palsy syndrome (ORPHA:240071, frequent); Progressive supranuclear palsy-progressive non-fluent aphasia syndrome (ORPHA:240112, occasional); 4 more
- TWNK (twinkle mtDNA helicase): progressive external ophthalmoplegia with mitochondrial DNA deletions, autosomal dominant 3 (OMIM:609286, very rare)
- TSPOAP1 (TSPO associated protein 1): Autosomal recessive dopa-responsive dystonia (ORPHA:101150, frequent)
- PINK1 (PTEN induced kinase 1): autosomal recessive early-onset Parkinson disease 6 (OMIM:605909)
- SLC6A3 (solute carrier family 6 member 3): Infantile dystonia-parkinsonism (ORPHA:238455, very frequent); classic dopamine transporter deficiency syndrome (OMIM:613135, 6/11)
- MT-TT (mitochondrially encoded tRNA threonine): late-onset Parkinson disease (OMIM:168600)
- SNCAIP (synuclein alpha interacting protein): late-onset Parkinson disease (OMIM:168600)
- FBXO7 (F-box protein 7): Parkinsonian-pyramidal syndrome (ORPHA:171695, obligate); parkinsonian-pyramidal syndrome (OMIM:260300, 3/10)
- TREM2 (triggering receptor expressed on myeloid cells 2): Early-onset autosomal dominant Alzheimer disease (ORPHA:1020, very frequent); Progressive non-fluent aphasia (ORPHA:100070, occasional)
- PSEN2 (presenilin 2): Early-onset autosomal dominant Alzheimer disease (ORPHA:1020, very frequent)
- SYNJ1 (synaptojanin 1): early-onset Parkinson disease 20 (OMIM:615530, 2/2)
- SLC30A10 (solute carrier family 30 member 10): cirrhosis - dystonia - polycythemia - hypermanganesemia syndrome (OMIM:613280)
- VPS35 (VPS35 retromer complex component): Parkinson disease 17 (OMIM:614203); Hereditary late-onset Parkinson disease (ORPHA:411602, obligate)
- SYNE1 (spectrin repeat containing nuclear envelope protein 1): Juvenile amyotrophic lateral sclerosis (ORPHA:300605, occasional)
- ATP1A3 (ATPase Na+/K+ transporting subunit alpha 3): dystonia 12 (OMIM:128235); Rapid-onset dystonia-parkinsonism (ORPHA:71517, frequent)
- TNR (tenascin R): neurodevelopmental disorder, nonprogressive, with spasticity and transient opisthotonus (OMIM:619653)
- HIRA (histone cell cycle regulator): 22q11.2 deletion syndrome (ORPHA:567, occasional)
- NAA60 (N-alpha-acetyltransferase 60, NatF catalytic subunit): basal ganglia calcification, idiopathic, 9, autosomal recessive (OMIM:620786, 4/9); basal ganglia calcification, idiopathic, 1 (OMIM:213600, 1/8)
- SPTLC2 (serine palmitoyltransferase long chain base subunit 2): Juvenile amyotrophic lateral sclerosis (ORPHA:300605, occasional)
- JPH3 (junctophilin 3): Huntington disease-like 2 (ORPHA:98934, occasional)
- PDGFB (platelet derived growth factor subunit B): basal ganglia calcification, idiopathic, 5 (OMIM:615483, 3/31); basal ganglia calcification, idiopathic, 1 (OMIM:213600, 1/8)
- SLC9A6 (solute carrier family 9 member A6): X-linked female-restricted neurodegenerative disorder with Parkinsonism and cognitive impairment (OMIM:301142, 1/1)
- PPP2R2B (protein phosphatase 2 regulatory subunit Bbeta): spinocerebellar ataxia type 12 (OMIM:604326); Spinocerebellar ataxia type 12 (ORPHA:98762, frequent)
- CP (ceruloplasmin): Aceruloplasminemia (ORPHA:48818, occasional)
- ADH1C (alcohol dehydrogenase 1C (class I), gamma polypeptide): late-onset Parkinson disease (OMIM:168600)
- TMEM106B (transmembrane protein 106B): Progressive non-fluent aphasia (ORPHA:100070, occasional)
- RNU2-2 (RNA, U2 small nuclear 2): developmental and epileptic encephalopathy 119 (OMIM:621304, 1/1)
- IMPDH2 (inosine monophosphate dehydrogenase 2): Autosomal dominant dopa-responsive dystonia (ORPHA:98808, frequent)
- GCH1 (GTP cyclohydrolase 1): Autosomal dominant dopa-responsive dystonia (ORPHA:98808, frequent)
- DNAJC12 (DnaJ heat shock protein family (Hsp40) member C12): hyperphenylalaninemia due to DNAJC12 deficiency (OMIM:617384, 1/6)
- C9orf72 (C9orf72-SMCR8 complex subunit): frontotemporal dementia and/or amyotrophic lateral sclerosis 1 (OMIM:105550)
- PCBD1 (pterin-4 alpha-carbinolamine dehydratase 1): Pterin-4 alpha-carbinolamine dehydratase deficiency (ORPHA:1578, very rare)
- CAT (catalase): Acatalasemia (ORPHA:926, very rare)
- SCN9A (sodium voltage-gated channel alpha subunit 9): Dravet syndrome (ORPHA:33069, frequent)
- NOTCH3 (notch receptor 3): CADASIL (ORPHA:136, occasional)
- EIF4G1 (eukaryotic translation initiation factor 4 gamma 1): Hereditary late-onset Parkinson disease (ORPHA:411602, obligate); Parkinson disease 18, autosomal dominant, susceptibility to (OMIM:614251)
- LYST (lysosomal trafficking regulator): Chédiak-Higashi syndrome (ORPHA:167, occasional)
- CHCHD10 (coiled-coil-helix-coiled-coil-helix domain containing 10): frontotemporal dementia and/or amyotrophic lateral sclerosis 2 (OMIM:615911, occasional); Frontotemporal dementia with motor neuron disease (ORPHA:275872, frequent)
- ATP6AP2 (ATPase H+ transporting accessory protein 2): X-linked parkinsonism-spasticity syndrome (OMIM:300911, 5/5); intellectual developmental disorder, X-linked, syndromic, Hedera type (OMIM:300423, 2/2)
- FMR1 (fragile X messenger ribonucleoprotein 1): Fragile X-associated tremor/ataxia syndrome (ORPHA:93256, occasional); fragile X-associated tremor/ataxia syndrome (OMIM:300623, 5/5)
- SCARB2 (scavenger receptor class B member 2): Gaucher disease type 1 (ORPHA:77259, very rare)
- SPTLC1 (serine palmitoyltransferase long chain base subunit 1): Juvenile amyotrophic lateral sclerosis (ORPHA:300605, occasional)
- PRKN (parkin RBR E3 ubiquitin protein ligase): autosomal recessive juvenile Parkinson disease 2 (OMIM:600116, 13/13)
- NR4A2 (nuclear receptor subfamily 4 group A member 2): Autosomal dominant dopa-responsive dystonia (ORPHA:98808, frequent); intellectual developmental disorder with language impairment and early-onset DOPA-responsive dystonia-parkinsonism (OMIM:619911, 2/2); late-onset Parkinson disease (OMIM:168600)
- GIGYF2 (GRB10 interacting GYF protein 2): Hereditary late-onset Parkinson disease (ORPHA:411602, obligate)
- WARS2 (tryptophanyl tRNA synthetase 2, mitochondrial): Infantile dystonia-parkinsonism (ORPHA:238455, very frequent); parkinsonism-dystonia 3, childhood-onset (OMIM:619738, 3/7)
- SLC20A2 (solute carrier family 20 member 2): basal ganglia calcification, idiopathic, 1 (OMIM:213600, 1/8)
- PLA2G6 (phospholipase A2 group VI): autosomal recessive Parkinson disease 14 (OMIM:612953, 3/3)
- ATN1 (atrophin 1): dentatorubral-pallidoluysian atrophy (OMIM:125370, 1/51)
- PRNP (prion protein (Kanno blood group)): Spongiform Encephalopathy with Neuropsychiatric Features (OMIM:606688, 6/9); Gerstmann-Straussler-Scheinker syndrome (OMIM:137440)
- GP1BB (glycoprotein Ib platelet subunit beta): 22q11.2 deletion syndrome (ORPHA:567, occasional)
- PSEN1 (presenilin 1): semantic dementia (OMIM:600274, 4/10); Early-onset autosomal dominant Alzheimer disease (ORPHA:1020, very frequent); Progressive non-fluent aphasia (ORPHA:100070, occasional)
- FTL (ferritin light chain): neuroferritinopathy (OMIM:606159); Neuroferritinopathy (ORPHA:157846, occasional)
- PDE10A (phosphodiesterase 10A): striatal degeneration, autosomal dominant 2 (OMIM:616922)
- RRP12 (ribosomal RNA processing 12 homolog): Idiopathic Basal Ganglia Calcification 11 (OMIM:621452, 1/5)
- SNCA (synuclein alpha): autosomal dominant Parkinson disease 4 (OMIM:605543); Hereditary late-onset Parkinson disease (ORPHA:411602, obligate); Lewy body dementia (OMIM:127750); 2 more
- RAB39B (RAB39B, member RAS oncogene family): early-onset parkinsonism-intellectual disability syndrome (OMIM:311510, 7/7)
- SCN1A (sodium voltage-gated channel alpha subunit 1): Dravet syndrome (ORPHA:33069, frequent)
- CHMP2B (charged multivesicular body protein 2B): Progressive non-fluent aphasia (ORPHA:100070, occasional)
- DCTN1 (dynactin subunit 1): Perry syndrome (ORPHA:178509, very frequent); Perry syndrome (OMIM:168605, 8/8)
- MYORG (myogenesis regulating glycosidase): basal ganglia calcification, idiopathic, 1 (OMIM:213600, 1/8); basal ganglia calcification, idiopathic, 7, autosomal recessive (OMIM:618317)
- SORL1 (sortilin related receptor 1): Early-onset autosomal dominant Alzheimer disease (ORPHA:1020, very frequent)
- AP5Z1 (adaptor related protein complex 5 subunit zeta 1): hereditary spastic paraplegia 48 (OMIM:613647); Autosomal recessive spastic paraplegia type 48 (ORPHA:306511, occasional)
- APOE (apolipoprotein E): Alzheimer disease 2 (OMIM:104310)
- CST3 (cystatin C): autosomal dominant adult-onset leukodystrophy without amyloid angiopathy (OMIM:621214, 1/1)
- PANK2 (pantothenate kinase 2): pantothenate kinase-associated neurodegeneration (OMIM:234200); Atypical pantothenate kinase-associated neurodegeneration (ORPHA:216873, frequent)
- MPO (myeloperoxidase): Alzheimer disease type 1 (OMIM:104300)
- DNAJC6 (DnaJ heat shock protein family (Hsp40) member C6): juvenile onset Parkinson disease 19A (OMIM:615528)
- APP (amyloid beta precursor protein): Alzheimer disease type 1 (OMIM:104300); Early-onset autosomal dominant Alzheimer disease (ORPHA:1020, very frequent)
- JMJD1C (jumonji domain containing 1C): 22q11.2 deletion syndrome (ORPHA:567, occasional)
- FASTKD5 (FASTK mitochondrial RNA regulator 5): (OMIM:621431, 1/1)
- VPS13A (vacuolar protein sorting 13 homolog A): Choreoacanthocytosis (ORPHA:2388, frequent); VPS13A-related neurodegenerative disease (OMIM:200150)
- ERLIN1 (ER lipid raft associated 1): Juvenile amyotrophic lateral sclerosis (ORPHA:300605, occasional)
- PRKRA (protein activator of interferon induced protein kinase EIF2AK2): Dystonia 16 (ORPHA:210571, frequent); dystonia 16 (OMIM:612067, 4/7)
- STUB1 (STIP1 homology and U-box containing protein 1): spinocerebellar ataxia 48 (OMIM:618093, 5/8)
- ATXN3 (ataxin 3): Machado-Joseph disease (OMIM:109150, 3/57); late-onset Parkinson disease (OMIM:168600)
- PCDH19 (protocadherin 19): Dravet syndrome (ORPHA:33069, frequent)
- TRMT2B (tRNA methyltransferase 2B): Juvenile amyotrophic lateral sclerosis (ORPHA:300605, occasional)
- COQ2 (coenzyme Q2, polyprenyltransferase): multiple system atrophy (OMIM:146500); Multiple system atrophy, parkinsonian type (ORPHA:98933, frequent); Multiple system atrophy, cerebellar type (ORPHA:227510, occasional)
- ALS2 (alsin Rho guanine nucleotide exchange factor ALS2): Juvenile amyotrophic lateral sclerosis (ORPHA:300605, occasional)
- SQSTM1 (sequestosome 1): Frontotemporal dementia with motor neuron disease (ORPHA:275872, frequent)
- PRKAR1B (protein kinase cAMP-dependent type I regulatory subunit beta): PRKAR1B-related neurodegenerative dementia with intermediate filaments (ORPHA:412066, frequent)
- RAB32 (RAB32, member RAS oncogene family): Parkinson disease 26, autosomal dominant, susceptibility to (OMIM:620923, 10/10)
- CLN3 (CLN3 lysosomal/endosomal transmembrane protein, battenin): neuronal ceroid lipofuscinosis 3 (OMIM:204200, 1/1)
- GBA1 (glucosylceramidase beta 1): Hereditary late-onset Parkinson disease (ORPHA:411602, obligate); Lewy body dementia (OMIM:127750); late-onset Parkinson disease (OMIM:168600); 1 more
- TH (tyrosine hydroxylase): Autosomal recessive dopa-responsive dystonia (ORPHA:101150, frequent); TH-deficient dopa-responsive dystonia (OMIM:605407)
- SPG11 (SPG11 vesicle trafficking associated, spatacsin): Autosomal recessive spastic paraplegia type 11 (ORPHA:2822, occasional); Juvenile amyotrophic lateral sclerosis (ORPHA:300605, occasional)
- TBX1 (T-box transcription factor 1): 22q11.2 deletion syndrome (ORPHA:567, occasional)
- TARDBP (TAR DNA binding protein): Frontotemporal dementia with motor neuron disease (ORPHA:275872, frequent); Juvenile amyotrophic lateral sclerosis (ORPHA:300605, occasional)
- RREB1 (ras responsive element binding protein 1): 22q11.2 deletion syndrome (ORPHA:567, occasional)
- AOPEP (aminopeptidase O (putative)): dystonia 31 (OMIM:619565, 2/5)
- ATP13A2 (ATPase cation transporting 13A2): Kufor-Rakeb syndrome (OMIM:606693); Kufor-Rakeb syndrome (ORPHA:306674, very frequent); Juvenile amyotrophic lateral sclerosis (ORPHA:300605, occasional); 1 more
- GNE (glucosamine (UDP-N-acetyl)-2-epimerase/N-acetylmannosamine kinase): Juvenile amyotrophic lateral sclerosis (ORPHA:300605, occasional)
- HIVEP2 (HIVEP zinc finger 2): intellectual developmental disorder, autosomal dominant 43 (OMIM:616977, 1/6)
- ACBD6 (acyl-CoA binding domain containing 6): neurodevelopmental disorder with progressive movement abnormalities (OMIM:620785, 11/26)
- ATXN8OS (ATXN8 opposite strand lncRNA): late-onset Parkinson disease (OMIM:168600)
- SORD (sorbitol dehydrogenase): Juvenile amyotrophic lateral sclerosis (ORPHA:300605, occasional)
- GABRG2 (gamma-aminobutyric acid type A receptor subunit gamma2): Dravet syndrome (ORPHA:33069, frequent)
- JAM2 (junctional adhesion molecule 2): basal ganglia calcification, idiopathic, 1 (OMIM:213600, 1/8); basal ganglia calcification, idiopathic, 8, autosomal recessive (OMIM:618824, 5/7)
- TOMM40 (translocase of outer mitochondrial membrane 40): Early-onset autosomal dominant Alzheimer disease (ORPHA:1020, very frequent)
- GRN (granulin precursor): GRN-related frontotemporal lobar degeneration with Tdp43 inclusions (OMIM:607485); Progressive non-fluent aphasia (ORPHA:100070, occasional)
- SNCB (synuclein beta): Lewy body dementia (OMIM:127750)
- POLG (DNA polymerase gamma, catalytic subunit): progressive external ophthalmoplegia with mitochondrial DNA deletions, autosomal recessive 1 (OMIM:258450); progressive external ophthalmoplegia with mitochondrial DNA deletions, autosomal dominant 1 (OMIM:157640, 2/2)
- SLC39A14 (solute carrier family 39 member 14): hypermanganesemia with dystonia 2 (OMIM:617013); Dystonia-parkinsonism-hypermanganesemia syndrome (ORPHA:521406, frequent)
- XPR1 (xenotropic and polytropic retrovirus receptor 1): basal ganglia calcification, idiopathic, 1 (OMIM:213600, 1/8); basal ganglia calcification, idiopathic, 6 (OMIM:616413)
- AFG3L2 (AFG3 like matrix AAA peptidase subunit 2): spinocerebellar ataxia type 28 (OMIM:610246, occasional); Spinocerebellar ataxia type 28 (ORPHA:101109, occasional)
- UFD1 (ubiquitin recognition factor in ER associated degradation 1): 22q11.2 deletion syndrome (ORPHA:567, occasional)
- ARVCF (ARVCF delta catenin family member): 22q11.2 deletion syndrome (ORPHA:567, occasional)

Genes in whose patients this phenotype was looked for and not seen (2):
- TRPM7 (transient receptor potential cation channel subfamily M member 7): amyotrophic lateral sclerosis-parkinsonism-dementia complex (OMIM:105500, 0/3)
- BORCS8 (BLOC-1 related complex subunit 8): neurodegeneration, infantile-onset, with optic atrophy and brain abnormalities (OMIM:620987, 0/3)

Further genes annotated to more specific terms (15):
- ATP7B (ATPase copper transporting beta)
- CHCHD2 (coiled-coil-helix-coiled-coil-helix domain containing 2)
- EPG5 (ectopic P-granules 5 autophagy tethering factor)
- HTRA2 (HtrA serine peptidase 2)
- PARK7
- PSAP (prosaposin)
- PTPA (protein phosphatase 2 phosphatase activator)
- RAB3A (RAB3A, member RAS oncogene family)
- RRM1 (ribonucleotide reductase catalytic subunit M1)
- TAF1 (TATA-box binding protein associated factor 1)
- TK2 (thymidine kinase 2)
- TOP3A (DNA topoisomerase III alpha)
- UCHL1 (ubiquitin C-terminal hydrolase L1)
- UQCRC1 (ubiquinol-cytochrome c reductase core protein 1)
- VPS13C (vacuolar protein sorting 13 homolog C)
